# Highly expressed in Smooth muscle cell subclavian artery

Organism: Mus musculus
Source: miEAA, Cellular miRNAome Highly expressed mature

microRNAs (12):
mmu-miR-127-3p mmu-miR-31-5p mmu-miR-181a-5p mmu-miR-27a-3p mmu-let-7c-5p mmu-let-7i-5p mmu-miR-100-5p mmu-miR-21a-5p mmu-let-7f-5p mmu-miR-125b-5p mmu-miR-22-3p mmu-miR-143-3p
